Gene set: response to lipopolysaccharide
Species: Homo sapiens
Database: Harmonizome dataset GO Biological Process Annotations 2015
Description: Any process that results in a change in state or activity of an organism (in terms of movement, secretion, enzyme production, gene expression, etc.) as a result of a lipopolysaccharide stimulus; lipopolysaccharide is a major component of the cell wall of gram-negative bacteria. (Gene Ontology, GO_0032496)
Link: http://amigo.geneontology.org/amigo/term/GO:0032496
Set type: biological process

Genes (228):
NOTCH1, JUN, CNR2, ADH5, CYP27B1, PTGER3, CCL2, NOCT, PTGER2, CDC73, IL1RN, PDE4B, EDNRA, ADAM9, S100A7, OTUD5, MTA1, IL18BP, MAPKAPK2, SCARB1, SOD2, PTGS2, SHPK, PPBP, FOXP1,
MAPK14, PLSCR4, CPS1, IL23R, CCL20, PTGER4, CXCL1, S100A14, CD180, ASS1, HNRNPA0, CTSG, IRAK3, IL12RB2, SRC, IL12B, CEBPB, HSF1, WNT5A, PLSCR3, APOB, CXCL2, NFKBIB, TLR5, TRAF6,
JUNB, EPO, AQP2, CYP1A2, SPARC, MGST1, FGF10, TCF3, CYP17A1, NFKBIL1, AXL, MEF2C, MRC1, SELE, IL12A, ALPL, ANKRD1, NLRC3, TIRAP, ICAM1, TNFAIP3, CXCL11, MAPK8, ELANE, CAMP,
CD86, IRAK1, CXCL10, STAR, IL13, NR1D1, PELI1, PLCG2, CCR7, NCF2, RARA, COMT, ADAM17, IFNG, IRF8, TNFRSF11A, FASLG, UGT1A1, PTGER1, CXCL16, PTGFR, TNFSF4, NGF, TBXA2R, SRR,
XBP1, SLC11A1, GNG12, S100A8, ABR, SERPINA1, SPON2, CNR1, GFI1, CYP11A1, DCN, ACP5, CEBPE, FMO1, CACTIN, NOD2, NFKB1, MAPK9, TJP1, LTA, SERPINE1, CSF3, CXCL9, CXCL3, PAF1,
CYP1A1, AICDA, PALM3, CX3CR1, IDO1, PYCARD, CXCL5, CCR5, ARG1, ADM, CASP1, IL10RA, TNIP2, MAOB, RPS6KA3, SNCA, STAT5B, CSF2RB, CHUK, FER, TREM2, LY96, DUSP10, THBD, IL24,
CD36, PTGIR, CNP, LCN2, RELA, NR1H3, ABCA1, AKIRIN2, EDN1, CXCL8, REN, ATP4B, TRIB1, JUND, F2R, DAB2IP, NOS2, JAK2, KCNJ8, TNIP3, PRDX3, LIAS, TAC1, MAPKAPK3, LILRB1,
HMGB2, SGMS1, P2RX7, TSPO, MGST2, SELP, SELENOS, LITAF, OPRM1, CD14, TH, PDE4D, IL10, TIMP4, CD40, NRF1, GJB6, ACOD1, CMPK2, NR1H4, S100A9, RPS6KB1, FOS, ZC3H12A, C5AR1,
CASP9, LBP, LOXL1, BCR, CASP8, BDKRB1, CITED1, TNFRSF1B, PTGES, TLR4, GCH1, EDNRB, VCAM1, CXCL13, MPO, IL6, GSTP1, GBP2, CTR9, TNFRSF1A, PF4V1, SFTPC, SCGB1A1, ABL1, PF4,
CXCL6, NLRP3, CSF2
